UFM1-modified protein reader activity
Mus musculus, Gene Ontology annotations

A molecular adaptor recognizes and binds a target protein containing a UFM1 modification and brings the target protein into contact with another protein to allow those proteins to function in a coordinated way.

Identifier: GO:0141185
Synonyms: UFM1 modified protein reader activity; UFM1-dependent protein binding
Parent terms: is a ubiquitin-like protein reader activity
Aspect: molecular function
Evidence codes: IBA biological aspect of ancestor; IEA electronic annotation; ISO sequence orthology; ISS sequence or structural similarity

Genes annotated directly (3):
- Ddrgk1 (DDRGK domain containing 1): enables, ISS; IEA; ISO
- Saysd1 (SAYSVFN motif domain containing 1): enables, ISS; IBA; IEA; ISO
- Stk38 (serine/threonine kinase 38): enables, ISS; IEA; ISO
